Set: PMC7226520 F7
Species: Homo sapiens
Database: Enrichr library PFOCR Pathways 2023
Study: PMC7226520
Set type: genes read from a pathway figure of a published paper
Resource: https://pfocr.wikipathways.org/

Genes (14):
- AMOTL2 (angiomotin like 2)
- ABCA4 (ATP binding cassette subfamily A member 4)
- KRT18 (keratin 18)
- STAT3 (signal transducer and activator of transcription 3)
- GRHL2 (grainyhead like transcription factor 2)
- MLPH (melanophilin)
- TRAF4 (TNF receptor associated factor 4)
- PARD6B (par-6 family cell polarity regulator beta)
- EDN2 (endothelin 2)
- PCP4 (Purkinje cell protein 4)
- ERRFI1 (ERBB receptor feedback inhibitor 1)
- IER3 (immediate early response 3)
- CITED4 (Cbp/p300 interacting transactivator with ED-rich tail 4)
- ZMYND8 (zinc finger MYND-type containing 8)
